Organism: Homo sapiens
Source: CellMarker 2.0
Tissue: Liver
Condition: normal

Marker genes (4):
- LGR5 (leucine rich repeat containing G protein-coupled receptor 5): experiment (PMID 33602855)
- NCAM1 (neural cell adhesion molecule 1): reported as NCAM; experiment (PMID 33602855)
- PROM1 (prominin 1): experiment (PMID 33602855)
- TACSTD2 (tumor associated calcium signal transducer 2): experiment (PMID 33602855)

Cell type: Somatic stem cell, Liver
Papers: Cholangiocyte organoids can repair bile ducts after transplantation in the human liver. Science (New York, N.Y.) 2021 (PMID 33602855)
